BL4994 (MAK16)
Homo sapiens, Harmonizome dataset NURSA Protein Complexes

Set type: protein complex
Association: protein-protein complex associations by identification of protein in complex recovered using IP-MS
Measurement: protein complex by immuno-precipitation followed by mass spectrometry

Genes (68):
- RFC2 (replication factor C subunit 2)
- EEF1A2 (eukaryotic translation elongation factor 1 alpha 2)
- APLP2 (amyloid beta precursor like protein 2)
- ACTG1 (actin gamma 1)
- TAF6 (TATA-box binding protein associated factor 6)
- ACTG2 (actin gamma 2, smooth muscle)
- JUP (junction plakoglobin)
- PPP1R16B (protein phosphatase 1 regulatory subunit 16B)
- CHUK (component of inhibitor of nuclear factor kappa B kinase complex)
- DDB1 (damage specific DNA binding protein 1)
- TUBA3E (tubulin alpha 3e)
- PRMT3 (protein arginine methyltransferase 3)
- HDLBP (high density lipoprotein binding protein)
- EEF1A1 (eukaryotic translation elongation factor 1 alpha 1)
- MAD1L1 (mitotic arrest deficient 1 like 1)
- TAF5 (TATA-box binding protein associated factor 5)
- RPSA (ribosomal protein SA)
- NUMA1 (nuclear mitotic apparatus protein 1)
- ARHGEF2 (Rho/Rac guanine nucleotide exchange factor 2)
- DSG1 (desmoglein 1)
- HSP90AB1 (heat shock protein 90 alpha family class B member 1)
- TAF2 (TATA-box binding protein associated factor 2)
- TUBB2A (tubulin beta 2A class IIa)
- RPL18 (ribosomal protein L18)
- TUBA1C (tubulin alpha 1c)
- RUVBL1 (RuvB like AAA ATPase 1)
- IKBKG (inhibitor of nuclear factor kappa B kinase regulatory subunit gamma)
- ENOX1 (ecto-NOX disulfide-thiol exchanger 1)
- LMNA (lamin A/C)
- HSPA5 (heat shock protein family A (Hsp70) member 5)
- MOCOS (molybdenum cofactor sulfurase)
- NACA (nascent polypeptide associated complex subunit alpha)
- FLNA (filamin A)
- TAF9 (TATA-box binding protein associated factor 9)
- PCBP1 (poly(rC) binding protein 1)
- TOP2A (DNA topoisomerase II alpha)
- QKI (QKI, KH domain containing RNA binding)
- SESTD1 (SEC14 and spectrin domain containing 1)
- RUVBL2 (RuvB like AAA ATPase 2)
- TUBB6 (tubulin beta 6 class V)
- ZNF287 (zinc finger protein 287)
- TAF9B (TATA-box binding protein associated factor 9b)
- TAF10 (TATA-box binding protein associated factor 10)
- TUBB4B (tubulin beta 4B class IVb)
- TUBB (tubulin beta class I)
- RPS2 (ribosomal protein S2)
- IKBKB (inhibitor of nuclear factor kappa B kinase subunit beta)
- LARS1 (leucyl-tRNA synthetase 1)
- DSP (desmoplakin)
- SMARCE1 (SWI/SNF related BAF chromatin remodeling complex subunit E1)
- TARDBP (TAR DNA binding protein)
- HSPA6 (heat shock protein family A (Hsp70) member 6)
- TUBB7P (tubulin beta 7 pseudogene)
- H4C1 (H4 clustered histone 1)
- XRCC6 (X-ray repair cross complementing 6)
- RPS3 (ribosomal protein S3)
- HNRNPR (heterogeneous nuclear ribonucleoprotein R)
- DDX39A (DExD-box helicase 39A)
- CCT8 (chaperonin containing TCP1 subunit 8)
- RPL10A (ribosomal protein L10a)
- CCT4 (chaperonin containing TCP1 subunit 4)
- TAF4 (TATA-box binding protein associated factor 4)
- HSPA1B (heat shock protein family A (Hsp70) member 1B)
- WNK1 (WNK lysine deficient protein kinase 1)
- TAF8 (TATA-box binding protein associated factor 8)
- HSPA2 (heat shock protein family A (Hsp70) member 2)
- TRERF1 (transcriptional regulating factor 1)
- MEGF8 (multiple EGF like domains 8)
